microRNA set: GPC1
Species: Homo sapiens
Database: miEAA, NPInter mature

microRNAs (8):
hsa-miR-486-3p, hsa-miR-183-3p, hsa-miR-96-3p, hsa-miR-212-3p, hsa-miR-182-3p, hsa-miR-1910-5p, hsa-miR-4292, hsa-miR-1271-5p
